# PMC9574418-mmc6.xlsx-d28 K01 K02 Vs WT down-ENSEMBL Id

Organism: Homo sapiens
Source: Enrichr library Rummagene signatures
Set type: gene sets mined from supplementary tables of open-access papers
Resource: https://rummagene.com/

Labelled down (794):
ABAT, ABCA5, ABCB7, ABCD1, ABCD3, ABCF2, ABCF2-H2BK1, ACER3, ACOT9, ACSL1, ACSS2, ACTC1, ACTG1, ADGRG2, ADGRG4, AFF2, AGBL4, AHSA1, AIFM1, AK5, AKAP6, AKR1C1, AKR1C2, AKR1C3, AKR1C4,
ALG10, ALG10B, ALG13, ALKAL2, ALS2CL, AMER1, AMOT, AMPD3, ANAPC16, ANKRD35, ANO6, ANTXR2, ANXA3, AP1S2, APEX2, APOL1, APOL2, APOO, APOOL, ARAF, ARF4, ARHGAP4, ARHGEF6, ARHGEF9, ARMCX2,
ARMCX3, ARMCX4, ARMCX5, ARMCX5-GPRASP2, ARMCX6, ARRDC4, ASIC4, ATF7, ATG4A, ATP11C, ATP1A1, ATP1B1, ATP2B3, ATP2B4, ATP6AP1, ATP6AP2, ATP7A, ATP8B3, ATP9B, ATRNL1, ATRX, B3GALNT1, B4GALT2, BCO2, BEND7,
BEX1, BEX2, BEX3, BEX4, BIRC8, BLOC1S6, BMP6, BRCC3, BRMS1L, BTBD17, BUB3, C1GALT1C1, C1QL3, CA5B, CACHD1, CADM1, CALB1, CALB2, CALHM5, CAMKV, CASK, CBR1, CCDC120, CCDC160, CCDC22,
CCDC3, CCDC85A, CCDC88B, CCNB3, CCND2, CCNG2, CCNQ, CD164, CD99, CD99L2, CDC25B, CDH2, CDHR3, CDK16, CDKL2, CDKL5, CDR2, CFAP221, CFC1, CFC1B, CHD1L, CHGA, CHIC1, CHM, CHRDL1,
CHST1, CHSY3, CITED1, CLCN5, CLU, CMBL, CMC4, CNIH1, CNKSR2, COL22A1, COLGALT1, COX7B, CPNE2, CPNE5, CPNE8, CPT1A, CRB2, CSTF2, CTNNA2, CTPS2, CX3CL1, CYTL1, DACH2, DCAF12L1, DCAF12L2,
DCX, DDC, DDIT4, DDX3X, DENND11, DGKK, DHFR, DHFR2, DHRS4, DHRS4L1, DHRS4L2, DIAPH2, DKC1, DKK2, DLG3, DMXL1, DNAH10, DNAJB1, DNAJB6, DNAJC3, DNASE1L1, DOCK11, DOCK9, DPF3, DRC11,
DRP2, DTD2, DYNLT3, EBP, ECHDC1, EDA, EDA2R, EDN3, EFCAB3, EFL1, EFNB1, EGFL6, EGFLAM, EHHADH, EIF1AX, EIF1AY, EIF2AK2, EIF2AK4, EIF2S3, EIF2S3B, EIF4E3, ELK1, ELOVL2, ELOVL4, EMD,
ENTREP1, EOLA1, EOLA2, ERCC6L, ERICH3, ERMP1, ERO1A, ERP44, ESYT2, EXOC6, EYA1, F2R, F8, FABP6, FABP7, FAH, FAM120C, FAM13B, FAM156A, FAM156B, FAM199X, FAM20A, FAM241A, FAM3A, FAM50A,
FBXO17, FGD1, FGD3, FGF13, FLNA, FMO5, FMR1, FOCAD, FOXP4, FRK, FRMPD3, FRMPD4, FSIP2, FSTL1, FSTL4, FTSJ1, FUNDC1, FUNDC2, G6PD, GABRA3, GALNT11, GALNT2, GAS1, GAS7, GCK,
GCLM, GDI1, GEMIN8, GFY, GLP1R, GLRA2, GLRX2, GNGT1, GNL3L, GNS, GPC3, GPKOW, GPM6B, GPR149, GPR173, GPRASP1, GPRASP2, GRIA3, GRIPAP1, GSTM2, GTF3A, H6PD, HCCS, HDAC6, HDAC8,
HEPH, HMGB3, HNRNPH2, HOPX, HOXB3, HOXB4, HOXB6, HOXC4, HPCAL4, HPRT1, HPS1, HS6ST2, HSP90B1, HSP90B2P, HTATSF1, HTR3A, HUWE1, IDH3G, IDS, IER3IP1, IGBP1, IGBP1C, IGSF1, IGSF21, IGSF9,
IKBKG, IL12A, IL13RA1, IL17D, INCENP, INSIG1, INTS6L, IQCB1, IQSEC2, IRX3, ITGB1, JADE3, JMJD6, KANTR, KCNA1, KCND1, KCNH4, KCNMB2, KCNN3, KCNS1, KDELR1, KDELR2, KDM5C, KIAA0319, KIAA1328,
KIAA1755, KIF14, KIF27, KIF4A, KIF4B, KLF10, KLF8, KLHL13, KLHL15, KLHL4, KLHL5, L1CAM, LAMP2, LANCL3, LAPTM4A, LARP1B, LAS1L, LGI4, LGR4, LIFR, LIMD1, LIMS2, LMBR1, LMX1A, LPCAT1,
LPL, LRBA, LRCH2, LRRC55, LRRC8C, LYPD6, LYPLA1, MAGED1, MAGED2, MAGEL2, MAGIX, MANBA, MAP3K13, MAP7D2, MAVS, MBTPS2, MCTP1, MCTS1, MDGA1, ME1, MECP2, MED14, MEI4, MEST, MGAT4A,
MID1, MID1IP1, MID2, MIMS2, MLEC, MMRN2, MORC4, MORF4L2, MOSPD1, MOSPD2, MPC2, MPP1, MRPS6, MSN, MTHFD2L, MTMR1, MTMR10, MYBL2, MYO5C, NAA10, NACC2, NADK2, NBDY, NDUFA1, NEB,
NECAB1, NEDD4, NEK9, NENF, NEUROD4, NEXMIF, NGFR, NHS, NHSL2, NIPA1, NIPAL2, NIPSNAP3A, NIPSNAP3B, NKAP, NKAPD1, NKD1, NLGN3, NLGN4X, NLGN4Y, NMNAT3, NNAT, NOM1, NOMO1, NOMO2, NOMO3,
NONO, NOTCH2, NRIP3, NRK, NSDHL, NUDT10, NUDT11, OCRL, OFD1, OGA, OGT, OPHN1, OR2L13, OR4F17, OR4F4, OR4F5, OTUD5, PABIR2, PABPC1L2B, PABPC5, PAK3, PAXIP1, PCDH19, PCDHA10, PCDHA2,
PCDHB15, PCDHGA1, PCDHGA11, PCDHGA2, PCDHGB4, PCDHGB5, PCGF5, PCSK1N, PCYT1B, PDCD4, PDHA1, PDIA4, PDK3, PDS5A, PDZD4, PEAK1, PEG3, PELO, PGF, PGK1, PGM1, PGRMC1, PHF6, PHKA1, PHLPP1,
PIGN, PIGX, PIM2, PINK1, PIR, PJA1, PKIB, PLA2G4A, PLAGL1, PLCB2, PLOD1, PLXNA3, PLXNB3, PLXNC1, PNCK, PNMA3, PNMA5, POGLUT3, POMGNT1, PORCN, POSTN, POU2F1, POU6F2, PPM1E, PPP1R1A,
PPP1R3E, PPP1R3F, PPP2R3A, PRAF2, PRDM8, PRDX1, PRDX4, PRELID3B, PRKAA2, PRKACB, PRRG3, PSMD1, PSMD10, PTCHD1, PTER, PTGFR, PTGS2, PTPRN2, PTPRR, PTPRZ1, PUM2, PWWP3B, PWWP4, QPCT, RAB33A,
RAB39B, RAB3B, RAB3D, RAB40A, RAB40AL, RAB40B, RAB9B, RADX, RAI14, RAI2, RALB, RALGAPA2, RAP2C, RASEF, RASSF3, RASSF4, RBBP7, RBM10, RBM24, RBM3, RBM41, RBMX, RBMX2, RBP4, RCBTB1,
REPS2, RESF1, RET, RGS2, RGS6, RHEB, RHOA, RILPL1, RNASEL, RNF128, RNF145, RNF6, ROR2, RP2, RPL36A, RPL39, RPS24, RPS4X, RPS6KA3, RPS6KA5, RPS6KA6, RRAGB, RTL5, RTL8A, RTL8B,
RTL8C, RTL9, RXRA, RYR1, S100A13, S100A4, SAMHD1, SAP30L, SATL1, SCAF11, SCARA3, SCML2, SCUBE3, SDCBP, SDSL, SEC14L2, SELENON, SEPTIN6, SERINC5, SETD3, SGPP2, SH3BGRL, SH3BP4, SH3D19, SH3GL3,
SH3KBP1, SHBG, SHISAL1, SHROOM2, SIAH2, SIX1, SIX4, SLC10A3, SLC12A2, SLC16A14, SLC16A2, SLC17A7, SLC1A6, SLC25A14, SLC25A40, SLC25A43, SLC25A5, SLC25A53, SLC26A8, SLC35A2, SLC35F5, SLC5A12, SLC5A3, SLC6A7, SLC6A8,
SLC7A14, SLC7A3, SLC7A4, SLC9A6, SLC9A7, SLCO1A2, SLITRK3, SLITRK4, SMARCA1, SMIM10, SMIM10L1, SMIM10L2A, SMIM10L2B, SMO, SMS, SNX12, SNX7, SOWAHC, SOX13, SP140, SP140L, SPATA13, SPON1, SPRY3, SRL,
SSTR2, ST8SIA3, STAG2, STAT6, STEEP1, STIM1, STK24, STK26, STOX1, STRA6, SYAP1, SYDE2, SYN1, SYNPO2, SYP, SYT9, SYTL5, TAB3, TACR1, TAF9B, TAFAZZIN, TATDN2, TBC1D1, TBC1D25, TBC1D5,
TBC1D8B, TCEAL1, TCEAL3, TCEAL5, TCEAL8, TCEAL9, TCEANC, TCP10L, TENM1, TFE3, TGFBR3, THOC2, TIMM17B, TLL1, TLX1, TMEFF2, TMEM121, TMEM125, TMEM150C, TMEM164, TMEM185A, TMEM255A, TMEM275, TMEM35A, TMEM47,
TMEM50B, TMEM64, TMEM98, TMLHE, TMSB15A, TMSB4X, TOMM34, TOP2A, TOX2, TP53INP1, TPP2, TPST2, TPX2, TRAM2, TRAPPC2, TRIM21, TRIM27, TRMT2B, TRO, TRPV2, TSC22D3, TSGA10IP, TSPAN13, TSPAN14, TSPAN33,
TSPAN6, TSPAN7, TSPYL2, TSR2, TTN, TXLNG, TXNIP, UBA1, UBE2A, UBE2Q2, UBE2T, UBE3C, UBL4A, UFM1, UNKL, UPF3B, UPRT, USP11, USP46, USP9X, UTP14A, UTP14C, UXT, VAMP7, VANGL1,
VPS36, VSIG4, VWDE, WDR13, WDR44, WDR45, WDR72, WDTC1, WFDC1, WFS1, WNK3, WWP1, XCL1, XCL2, XDH, XIAP, XK, XPOT, YIPF6, ZBTB33, ZC3H12B, ZC4H2, ZCCHC12, ZCCHC18, ZCCHC2,
ZDHHC15, ZDHHC9, ZFP69, ZFP82, ZIC3, ZMAT1, ZMPSTE24, ZMYM3, ZNF280C, ZNF467, ZNF486, ZNF506, ZNF648, ZNF679, ZNF711, ZNF722, ZNF735, ZNF839, ZNRF2

Study: PMC9574418
